GO term: vitamin B6 metabolic process
Species: Homo sapiens
Database: Gene Ontology annotations
Description: The chemical reactions and pathways involving any of the vitamin B6 compounds: pyridoxal, pyridoxamine and pyridoxine and the active form, pyridoxal phosphate.
Identifier: GO:0042816
Synonyms: vitamin B6 metabolism
Parent terms: is a vitamin metabolic process; is a pyridine-containing compound metabolic process
Child terms with annotated genes: pyridoxine metabolic process (2); vitamin B6 biosynthetic process (3); vitamin B6 catabolic process (1); pyridoxal 5'-phosphate metabolic process (4)
Aspect: biological process
Evidence codes: IBA biological aspect of ancestor; IEA electronic annotation

Genes annotated directly (3):
- PDXK (pyridoxal kinase): involved in, IEA
- PLPBP (pyridoxal phosphate binding protein): involved in, IBA
- PNPO (pyridoxamine 5'-phosphate oxidase): involved in, IEA

Further genes annotated to more specific terms (3):
ALPL, PDXP, PSAT1
